surfactant secretion
Rattus norvegicus, Gene Ontology annotations

The regulated release of surfactant by a cell or tissue.

Identifier: GO:0160069
Parent terms: is a secretion; part of surfactant homeostasis
Aspect: biological process
Evidence codes: IMP mutant phenotype; ISO sequence orthology

Genes annotated directly (4):
- Nsf (N-ethylmaleimide sensitive factor, vesicle fusing ATPase): involved in, IMP PMID:12663329
- Tmem63b (transmembrane protein 63B): involved in, ISO
- Tmem63a (transmembrane protein 63a): involved in, ISO
- Ptger2 (prostaglandin E receptor 2): involved in, IMP PMID:11525766
